Organism: Homo sapiens
Source: miEAA, GO Annotations indirect mature

microRNAs (23):
- hsa-miR-1226-3p
- hsa-miR-155-5p
- hsa-miR-23b-3p
- hsa-miR-26b-5p
- hsa-miR-3116
- hsa-miR-3187-3p
- hsa-miR-3190-5p
- hsa-miR-335-5p
- hsa-miR-4438
- hsa-miR-448
- hsa-miR-4495
- hsa-miR-4529-5p
- hsa-miR-455-5p
- hsa-miR-6516-3p
- hsa-miR-661
- hsa-miR-6807-5p
- hsa-miR-6872-3p
- hsa-miR-7151-3p
- hsa-miR-8064
- hsa-miR-8485
- hsa-miR-877-3p
- hsa-miR-92a-3p
- hsa-miR-96-5p

microRNA set: sensory perception of taste (GO:0050909)
